HNRNPUL1 HepG2
Homo sapiens, ENCODE eCLIP, as collected in the RBP Gene Set Collection v1.0

Content: genes whose RNA carries reproducible eCLIP peaks of the protein in the named cell line

Bound RNAs (205):
ANP32A, ZNRF3, NAA50, PPP2R2D, NEK6, SLC39A14, ATXN1, DAZAP1, DIP2C, MGAT5, PAQR8, TTLL3, EIPR1, GPT2, RBM14, HNRNPF, MAFG, SLC66A2, SAMD4A, OAZ1, CAPRIN2, ZNF638, CTDSPL, FOXO1, MACROD1,
TVP23C-CDRT4, GNPTG, ING5, GNAS, CAPN15, TNRC18, CALM2, SEPTIN9, MTX2, DEAF1, CCDC85C, YAP1, NKD1, EEF1D, NOL4L, SLCO4A1, SDCBP2-AS1, KDM4B, MSI2, ANKRD11, SREBF1, TAF4, MEGF6, ARPC4-TTLL3, DLEU2,
ARHGAP18, ZNF787, RBM14-RBM4, CEP295, MED16, PAK4, CMIP, IQSEC1, MARK4, FTCD, SENP3-EIF4A1, SHANK2, CNN2, RXRA, EIF4A1, DUSP9, SATB2, COL18A1, RPS6KA3, VAPA, SLC38A10, ZMIZ1, SLC2A14, AGAP1, EXOC3L4,
ETV4, NEAT1, ITGAV, UCKL1, COL27A1, AGRN, PPP1R37, PTP4A1, ZC3H12C, AXIN2, FREM1, TMEM181, SH3BP4, ZFYVE21, ARHGEF10L, PLXNB1, SMYD3, IGF2, AFF1, B4GALNT4, MIR16-1, TIAL1, SLC16A3, ZNF516, NAE1,
HNRNPA2B1, ATP11A, NCOA3, HIPK2, FMNL2, ASPSCR1, SNHG14, HNF4A, CEP170B, BCL6, BCAR1, PLXNA1, GREB1, RRM2, LRMDA, MTCL2, MAGI2, HS6ST1, VAV2, MAFK, MKLN1, INSIG2, LINC00511, KPNA4, TTYH3,
BMP4, ZNRF3-IT1, ARID3A, CNKSR3, SRSF6, GSE1, PANK2, RPTOR, NEU4, ZIM2, PVT1, RANBP1, GPC3, PNPLA2, GAK, PEG3, MAP4K4, FOXO3, AGFG2, EPHA2, SCARNA7, TTC3, OAF, SCARNA9, MXD4,
TVP23C, PPP6R2, HDAC4, C20orf204, LRRC8D, MBNL1, FOXK2, DHX8, TBC1D16, FUS, SVIL-AS1, MATR3, SERGEF, SLC12A4, NFIA, TBC1D22A, FOXP4, CENPB, ALOX12P2, CTBP1, ACTN4, CUX1, ZFPM1, RBMS1, ZFHX3,
WWOX, ZC3H8, HOXA3, ASPH, PTPRG, TNS3, SLC7A5, SYNCRIP, INS-IGF2, DOCK1, FANCA, ZFAND3, CUL4A, DIDO1, PTP4A3, RRBP1, ACSM3, NPAS2, KLC1, ARID1B, EFHC1, NHERF1, RREB1, NR2F6, MAGI1,
FAM20C, RHBDF2, TAF15, RALY, SDC2
